Organism: Homo sapiens
Source: ChEA3 tissue library, upper GI
Content: genes co-expressed with the factor in samples of this tissue

Co-expressed genes (300):
RBBP8, TUBB8, GRWD1, RPL7AP14, RPS3P7, RAB23, RCVRN, HAUS3, STXBP6, DNAAF11, STAU1, AC144530.1, PRMT8, UBA52P6, OPN5, SLC35G6, SH2D7, CEACAMP3, OR4K11P, TPTE2P3, TMEM268, TAF5, NAA11, RP3-476K8.4, ANKRD26,
RPL21P75, RPL17P19, SOX5, ZSCAN23, AC073065.3, RP11-1042B17.1, KLF2P4, UBTFL11, NPM1P5, NOTCH2P1, PPIAL4G, ATP6AP1L, RP11-249L12.1, BID, RP11-814E24.1, RP5-1174J21.2, RPL34P17, CH17-258A22.4, CFC1B, AP1B1P1, UBA52P5, TPTE2P2, TVP23A, FAM217B, BIK,
KCNJ14, HOXD10, RP11-318K12.1, IMPACT, RP11-729L2.2, XK, MYL5, AC093142.2, RP11-339B9.1, NPM1P36, GNA12, SHC1P2, FABP5P1, USP8P1, POGLUT3, MYO6, RPL26P19, TAS2R4, AC105339.1, TRIM9, AGPS, RP11-959F10.5, ELAVL1, RPL12P15, RPL23AP8,
SLC38A5, CCDC148, SHISA8, RPL12P39, FOXI2, CTD-2186M15.1, STX18, DNAJC8, BOLA2, RP11-136C24.3, NSUN5, RPL23AP23, RBMX2P1, SMCR8, WNT10B, SETP4, SRRM1, ANAPC7, ZNF815P, RPS4XP20, GAPDHP2, HTR7P1, RP11-106E7.1, RP11-268I9.1, IL3,
FZR1, DRGX, ANKRD7, BRD7, MRPS27, ACOT13, MTND1P22, MIX23P3, AC008155.1, CCDC146, HDAC1P1, EID2B, HSPA8P1, AC067945.3, TONSL, PPP2R3B, RP11-118F2.2, RP11-96L14.7, FAM120C, OVCH2, DRC9, EPHX4, TPT1P1, HEXIM1, RSPO1,
TBL3, GALNT9, TUBG1P, PRPF38A, RP1-281H8.3, TRIT1, RMND1, NEK3, FAM50A, RP11-339B21.8, DEFB124, POM121C, GINS4, GRM2, ANKRD11, GPX1, SPATA33, CHCHD6, ZMYM3, SPCS2, PTGDS, PEX19, NACAP5, LRRC19, MRPL16,
ACTR10, SKP1P1, TCHH, SHISA2, PRICKLE3, PLPPR4, RP11-307P22.1, RP11-483G21.3, DRD1, BCL2L2-PABPN1, SMARCC2, PCDHGA2, RAC1P1, DCDC2B, LDHAP5, RP1-97D16.1, POLR3E, RP11-326E7.1, DDX55P1, GLB1L2, OTOG, CCDC191, EGR4, GHR, RP11-214N15.5,
RBM10, RPS3AP30, NMNAT1P1, MB, METRN, SPEF2, RP11-416H1.1, ADK, TMEM161B, FAM167A, NPAS1, PITPNA, METTL2A, RP11-346D6.4, PAICS, ZNG1B, PSMA4, RP11-93K22.1, THOC6, HMGN5, RPL12P17, RP11-710M11.1, THSD7B, TSLIG1, NAB2,
ZNF66, FHAD1, ZNF138, RPL13AP17, GS1-309P15.4, AURKAP1, LOXHD1, RP11-291L22.9, AC069257.6, TRAF6, SCARB1, PMS2P6, RP11-360O19.5, SLC7A5P1, MSL2, RP11-452J6.2, MTMR2, ORAI1, RP11-744K17.8, DNAI3, PHYKPL, CFAP45, ZFAND1, TOMM20, BEND2,
AL356289.1, ENPP7P8, CLYBL, CCDC81, SMARCC1, HSD17B2, RPS24P8, TM4SF19-DYNLT2B, AC079248.1, SORCS2, BAIAP3, TMEM105, BHLHE22, PRR14L, EN2, CTA-215D11.4, KLHL18, RPL5P34, CEP290, PUDP, HBD, STK10, RHOH, CIB1, NFE2,
TTC29, HAGH, TSNARE1, OPCML, ABHD15, FEZ2, RPS19P3, CFAP299, TIGD2, LSG1, JPH1, CTD-3092A11.3, NLGN1, CHST13, RPL34P18, BTBD19, MARCHF5, HSPA8P18, RP11-118B18.3, ZNF280C, CRYGD, GTF2F1, UBA52P3, PATZ1, AUTS2,
PITX3, AGPAT5, RGS10, GTPBP4, TELO2, MIPEP, DDRGK1, RPS12P27, MIER2, IFTAP, UPF2, FAM110D, CTD-3105H18.4, STX2, NHLRC4, SWSAP1, CTC-360G5.8, ADAM18, RP11-427P5.2, KRABD1, HNRNPAB, CCDC39, RP5-1107A17.2, PDZD7, CYCSP4

Transcription factor: HIC2 (HIC ZBTB transcriptional repressor 2)
